microRNA set: positive regulation of basement membrane assembly involved in embryonic body morphogenesis (GO:1904261)
Species: Mus musculus
Database: miEAA, GO Annotations indirect mature

microRNAs (7):
mmu-miR-9-5p, mmu-miR-677-5p, mmu-miR-223-3p, mmu-miR-377-3p, mmu-miR-205-5p, mmu-miR-324-3p, mmu-miR-30e-5p
